digestive hormone activity
Sus scrofa, Gene Ontology annotations

The action characteristic of a hormone that takes part in the digestion process.

Identifier: GO:0046659
Parent terms: is a hormone activity
Aspect: molecular function
Evidence codes: ISS sequence or structural similarity

Genes annotated directly (1):
- SCT (secretin): enables, ISS
